Organism: Homo sapiens
Source: Enrichr library Rummagene kinases
Set type: gene sets mined from supplementary tables of open-access papers
Resource: https://rummagene.com/

Genes (74):
PRODH2 PRB4 PRKAR1A PRR18 PRR12 PRH2 PRMT8 PRKD2 PRB3 PRB2 PRLH PRR11 PRR14 PRM2 PRR15 PRKAR2B PROKR1 CAVIN3 PRKCH PRKG1 PROP1 PROZ PRKCQ PROX1 PROK1
PRKCZ PROCA1 PRM1 PRH1 PRPF3 PRMT2 PRKAR2A PRPH2 PRKRA PRKCE PROC PRPF4 PRKAG1 PRPS2 THAP12 PROM1 PRKCD PRKG2 PRPF6 PRB1 PRPF8 PRPF31 PRKD3 PRKAG2 PRKCSH
PRP4K PROS1 PRPS1L1 PRKY PRKCA PRMT3 PRMT1 PRPF38B PRKAR1B PROKR2 PRPSAP2 PRKX PRKAG3 PRMT6 PRKCB PRNP PRPS1 PRODH PRPF40A PRMT5 PRPF39 PROCR PRR13 PRPH

Gene set: PMC3930188-813067.f1.pdf-111-PRKACA PRKACA
Study: PMC3930188
